Organism: Schizosaccharomyces pombe
Source: PomBase single-locus phenotype annotations

Genes whose perturbation gives this phenotype (3):
- snf21 (RSC-type complex ATPase Snf21): snf21-36 (amino_acid_mutation, Not assayed or wild type, cell growth assay) PMID:36200823
- set2 (histone lysine H3-K36 methyltransferase Set2): set2delta (deletion, Western blot assay) PMID:30773398
- set7 (histone lysine methyltransferase Set7): set7delta (deletion, microscopy) PMID:30773398

Phenotype: decreased histone H3-K37 methylation
A cellular process phenotype in which methylation of lysine at position 37 of histone H3 is decreased.
Identifier: FYPO:0006857
Synonyms: decreased histone H3 K37 methylation; decreased histone H3K37me; decreased histone lysine H3 K37 methylation; reduced histone H3-K37 trimethylation
Parent terms: is a abnormal histone H3-K37 methylation
